Transcription factor: ZNF674 (zinc finger protein 674)
Species: Homo sapiens
Database: ChEA3 tissue library, liver
Content: genes co-expressed with the factor in samples of this tissue

Co-expressed genes (300):
ZNF675, ZNF586, RP11-1023L17.1, RRN3P3, PKD2L2, ZNF891, LRIG2, ZNF493, ZNF670-ZNF695, LRP2BP, ZNF844, HNRNPA1P68, C2orf92, LRRC74B, GTF2IP12, ZNF529, SLC71A3P, DET1, ZNF280D, NANOG, USP6, PCDHA4, KRABD4, ZNF383, ADGRD2,
CTD-2026D20.3, DISP2, ZNF141, CYB5R4, RP3-511B24.5, RP11-551L14.4, WDR93, AC156455.2, CTD-2554C21.2, ZNF480, FOXP2, BMS1P1, ZNF154, ZNF264, CCDC200, ZNF519, TMEM78, RP11-416A17.1, VTI1A, CFAP92, USP49, GLB1L3, ZNF829, MPV17L, ZNF19,
RPS6KA5, TTBK2, LASP1NB, EFCAB3, CACNB2, PUS7L, ACOT11, ZNF766, CROCCP3, INO80D, ATCAY, ABRAXAS1, RP11-33B1.1, KIAA2012, METTL6, RP11-646I6.3, FAM151B, RP5-1063M23.3, TSPAN10, EPC1, LRRC37BP1, LRRC7, NBPF9, RP3-449O17.1, FUNDC2P4,
ZNF736, CTD-3105H18.18, KRT18P31, ZNF417, RP11-252A24.2, CCDC90B, HNRNPA1P54, MCPH1, HAUS2, RP11-226E21.4, MCF2L2, DYNAP, OLA1P3, SPDYE8, GADL1, MAGI2, ZC3H6, LDHAL6CP, HYCC2, DIAPH2, HELB, RP11-169L17.3, GUSBP2, ZNF793, IGFL4,
BACH2, SCG3, NSUN6, HLA-L, ZSCAN5A, CREB1, RP11-849H4.2, RP11-9J18.1, RP11-153M7.3, INSL6, SRGAP3, ARK2N, TMEM209, C12orf60, LRRC8B, RP11-58E21.1, AC008072.1, RBMXL1, FBXW7, SPDYE15, TIMM23B, ZNF345, CA5B, KIF27, CCDC180,
MGAT4C, SMG1P2, RP11-10O17.1, CCDC122, ZNF254, SAG, ZNF774, ZNF566, SPECC1L-ADORA2A, NIBAN3, SNX16, SMG1P6, ZNF969P, PDP2, TRPV5, MDS2, NPAP1, RP11-507M3.1, TAF1, RP5-1099D15.1, XKR4, ST6GAL2, POU5F2, RC3H1, ADAMTSL3,
ANKRD36, ZNF549, UHRF2P1, LINC01347, CHST6, PARGP1, ERCC6L2, WTIP, UBE2Q2P1, LCOR, RP11-308D16.2, OR2A7, CSPG4P12, LRCH3, GTF2IP7, ZNF708, CCDC30, IGSF5, FAM227A, SEPTIN14P19, POLR1HASP, CTD-2311M21.2, TAS2R14, EFCAB12, ZC3H11D,
ZNF780B, XKR5, TMPRSS11BNL, RP11-134E15.1, BCAS4, CMSS1, SMG1P5, PEAK1, EFCAB11, HEATR3, RP11-307A17.2, NKAPP1, ZNF101, AOX2P, AK9, ZNF382, AC002429.5, RP11-1280N14.3, NTRK3, CCDC91, LRRC57, BMS1P2, GUSBP1, SPDYE1, ANKRD20A5P,
ZC3H12B, RPL23AP87, KLHL8, CLLU1, OR2A9P, AC010646.3, UGT2A2, FRG1HP, GBP6, OPRD1, ZNF322, LCORL, RP11-113D6.10, SETMAR, DNM1P51, ZBTB8B, SEPTIN7P6, DNAH14, TMEM161B, ADAM32, INTU, ZNF527, ZNF277, RRN3P1, PKD1L2,
AC073052.1, VENTX, COL19A1, AGO3, AC006116.20, FBXO24, ZNF808, RP11-386I23.1, CTD-2206N4.4, ZNF718, ZNF200, NOS1, RP11-44D5.1, DTWD1, PIK3C3, ZNF562, WDR89, ZNF260, TOGARAM2, DDHD1, ANKEF1, MDM4, KRABD5, RPAP2, GOLGA8R,
CTD-2521M24.4, FGF13, UNC80, HIVEP1, NOPCHAP1, MRPS31P5, TMEM182, CYB5R5, PRR4, RP11-381O7.3, TIAM1, AC025335.1, SPDYE9, CFAP69, KPNA5, DNAL1, SLC35E3, NPFFR1, ZNF571, MRLN, ZNF548, HTN1, RGPD8, RGPD3, RP11-726G1.1,
SULT1C5P, ZNF487, RAD9B, TAOK1, GAN, RP11-64D22.1, ZNF506, MTHFD1P1, ZNF518A, ZNF605, RP11-153I24.5, AL023806.1, CR848007.2, PRPF18, CASP8AP2, AC105052.1, TMEM236, SLC24A1, RP5-1000K24.2, ATAD2B, CH17-472G23.2, SHISA9, RSPH10B, EFHC1, DDX50P1
